# MMP Inhibitor III

Organism: Homo sapiens
Source: Probes & Drugs

Targets (4):
- MMP13 (matrix metallopeptidase 13): biochemical pActivity 8.19
- MMP1 (matrix metallopeptidase 1): biochemical pActivity 8.39
- MMP2 (matrix metallopeptidase 2): biochemical pActivity 8.44
- MMP12 (matrix metallopeptidase 12): biochemical pActivity 8.09
